Gene list: PMC2722023__F4
Species: Homo sapiens
Database: Harmonizome dataset PFOCR Pathway Figure Associations 2023
Description: Genome-Wide mRNA Expression Analysis of Hepatic Adaptation to High-Fat Diets Reveals Switch from an Inflammatory to Steatotic Transcriptional Program (Pathway Figure Optical Character Recognition, )
Study: PMC2722023
Link: https://pfocr.wikipathways.org/figures/PMC2722023__F4.html
Set type: pathway

Genes (61):
AACS, ACLY, ACOX1, ALDH1B1, ALDOC, ANXA13, AP2A2, ARF6, ARFGAP1, ASAH2, BAG4, BMPR1B, C2, CHAC1, CIDEC, CLINT1, CRAT, ENPP1, EXOC5, FKBP5, GBE1, GGA2, HMGCR, HYOU1, IKBKE,
IKBKG, IRAK4, KHK, KIFC3, LPXN, MASP2, MLXIPL, MYD88, MYH14, NME1, ORM1, PDGFC, PMVK, PPARG, PRKAA1, PRODH, RALA, RASA3, RBP1, RDH11, RET, RGL2, RGS2, RSAD2, SLC7A7,
SNAP29, SORBS2, SREBF1, SREBF2, STAP2, TENT5A, TMED3, TMEM97, TNFAIP8, TNFRSF19, VNN1
